Organism: Mus musculus
Source: miEAA, miRBase Seed family mature

microRNAs (1):
- mmu-miR-509-5p

microRNA set: ACUCCAG
